microRNA set: positive regulation of synaptic vesicle endocytosis (GO:1900244)
Species: Rattus norvegicus
Database: miEAA, GO Annotations indirect mature

microRNAs (2):
- rno-miR-140-3p
- rno-miR-98-5p
